FOS (Fos proto-oncogene, AP-1 transcription factor subunit)
Homo sapiens, ChEA3 tissue library, adipose

Content: genes co-expressed with the factor in samples of this tissue

Co-expressed genes (300):
JUNB, KLF4, DUSP1, FOSB, JUN, NFKBIZ, IER2, CSRNP1, MCL1, NR4A1, ZFP36, TBX20, EGR2, SOCS3, RP11-415I12.2, MARK2P8, ATF3, PPP1R15A, NLRP3, RP11-293A21.2, NR4A2, HBEGF, SLC25A25, RP11-631M6.3, RP11-16E23.4,
SLC2A3, BANF1P1, CDH19, EGR1, ARID5A, PPP1R15B, UBE2CP3, ZNF331, NR4A3, PXDNL, RPL3P6, CCDC141, PLSCR2, GSTM3P2, PNRC1, SPTBN1, FOSL2, NFKBID, COL4A3, CD69, DLC1, STAB1, ETF1P2, CYSLTR2, COL4A4,
ZNF460, AC079807.3, RP11-254B13.4, TMEM14EP, MYC, TEDC1, RASGEF1B, JMJD1C, GADD45B, ATP6V0E1P1, EGR3, SIK1, AHNAK, C7, CCL4, SPATA31G1, CHD1, AC002543.2, PEBP1P3, TRA2B, MAP3K8, PLCG2, PLK3, ADAMTS1, RP11-342F17.1,
RP11-86K22.1, AC010240.2, MRPS33P2, RP11-767L7.1, UBR4, EIF4EP1, TRIB1, SEMA4A, PRELID1P3, ALDH7A1P2, RPS16P5, USP36, RP11-193I22.2, OSM, RGPD5, RP11-571F15.2, ATP5PDP4, RP11-288K12.1, PIM1, RHOB, CXCL2, ACSM6, BHLHE40, SAMD11P1, VPS13D,
AF196972.3, ITPR1, RP11-453N18.1, ZNF415P1, NAMPT, CCNJP2, RNF152, AC096921.2, KLF6, DUSP2, HIVEP1, GAS7, RELL1, CCL4L2, LRP1, SMG1P5, ELL, RP11-484L7.2, ARL5B, RP11-367H5.8, SGK1, PRDX3P1, TNXB, SERTAD1, FAT4,
TRRAP, CCL8, RPL12P24, RNF213, IL12RB2, PLCXD3, CCDC85C, WDFY3, ABCA8, AL136097.1, C11orf96, MACF1, ABCA9, EIF4E2P1, CTC-232P5.4, PDE4B, RP11-665C16.1, CAP2P1, RP11-397P13.6, THBD, PLA2G5, RANBP2, RPL4P6, NANOGP4, AKNA,
CH25H, RLIMP1, ADAMTS4, PTPRS, LETM2, HECTD4, KLF2, HERC2, CXCR6, RP11-117N2.2, UVSSA, RP11-536C10.3, SEMA4C, MAP3K14, RP11-666F17.2, FRMD4B, RBPMSLP, CH507-42P11.8, C2CD4B, RP11-737O24.3, AC073052.1, BTG2, RFX2, ABCA6, AP004290.1,
LONRF3, ZNF407, RP11-160A9.3, PDCD1, ATXN1, RP11-462D18.2, AKAP13, SOX17, RP11-34E5.4, RP5-979D14.1, LYVE1, ARHGAP26, SUMO2P8, TIGD1, MIDN, SKIL, ARAP2, KMT2C, TSC22D2, TTN, RP11-384A12.1, FCRL5, SMG1P3, PPP1R26P1, WDFY4,
RP11-391L3.5, PGAP1, RP13-36G14.3, NDUFA3P2, BIRC6, SAMSN1, FABP2, SCART1, KLC1, ETS2, ATP11A, NFATC2, TAS2R46, RP11-43D4.2, APOLD1, CHD6, LPP, SIDT1, RNF122, HSPA1A, GPRC5A, C11orf91, ADGRD1, ALMS1, KDM5A,
MKRN5P, GAPDHP54, GATA6, NF1, CRYBG3, HERC1, RP11-829H16.5, ATP6V1G1P4, SELE, HUWE1, SBNO2, DOCK4, ATAD2B, JUND, ITGB3BP, SETX, ATP5PBP1, RP11-9J18.1, RP11-747H7.1, RP11-106E7.1, HSPE1P19, RPS20P22, RP11-631M21.7, TREH, LINGO3,
FCAR, PIK3CG, ZNF236, PDCL3P5, KDM6B, NFATC1, RP11-356I18.1, RP11-668G10.2, MED13, COLGALT2, RP11-767L7.2, MRC1, RP1-168P16.3, USP9X, F13A1, TPMTP2, TVP23CP1, AC002366.3, SOD2, FDPSP3, PLLP, AP000769.1, RALGAPA2, EDDM3CP, TATDN1P1,
RP11-77O7.1, SMG1P1, AGO3, DYNC1H1, RP11-456P18.2, RP11-745A24.1, CTD-2024I7.1, LONRF2, RYR2, RP1-229K20.5, DNAH11, MYCBP2, ZZEF1, TMOD2, SLC22A25, TRAPPC10, AC073410.1, SYNE2, AC009060.1, VNN3P, HIPK3, SZT2, ASH1L, RP11-629O1.3, SMG1
